# hexose transmembrane transport (GO:0008645)

Organism: Homo sapiens
Source: miEAA, GO Annotations indirect mature

microRNAs (118):
- hsa-let-7e-5p
- hsa-miR-1224-3p
- hsa-miR-1227-3p
- hsa-miR-124-3p
- hsa-miR-1249-5p
- hsa-miR-126-3p
- hsa-miR-126-5p
- hsa-miR-1260a
- hsa-miR-1260b
- hsa-miR-1264
- hsa-miR-1277-5p
- hsa-miR-129-5p
- hsa-miR-138-5p
- hsa-miR-147a
- hsa-miR-1587
- hsa-miR-181b-2-3p
- hsa-miR-181b-3p
- hsa-miR-188-3p
- hsa-miR-190a-3p
- hsa-miR-208a-5p
- hsa-miR-208b-5p
- hsa-miR-2113
- hsa-miR-218-5p
- hsa-miR-223-5p
- hsa-miR-26b-5p
- hsa-miR-3135b
- hsa-miR-3149
- hsa-miR-3155a
- hsa-miR-3155b
- hsa-miR-3156-3p
- hsa-miR-3157-5p
- hsa-miR-32-5p
- hsa-miR-331-3p
- hsa-miR-335-5p
- hsa-miR-33a-3p
- hsa-miR-3529-5p
- hsa-miR-3606-3p
- hsa-miR-3620-5p
- hsa-miR-3622a-3p
- hsa-miR-3622b-3p
- hsa-miR-3652
- hsa-miR-3663-3p
- hsa-miR-3665
- hsa-miR-3674
- hsa-miR-379-5p
- hsa-miR-3943
- hsa-miR-4268
- hsa-miR-4286
- hsa-miR-4307
- hsa-miR-4323
- hsa-miR-4420
- hsa-miR-4430
- hsa-miR-4438
- hsa-miR-4446-5p
- hsa-miR-4451
- hsa-miR-4464
- hsa-miR-4492
- hsa-miR-4498
- hsa-miR-4510
- hsa-miR-4643
- hsa-miR-4650-3p
- hsa-miR-4656
- hsa-miR-466
- hsa-miR-4662a-5p
- hsa-miR-4675
- hsa-miR-4691-3p
- hsa-miR-4701-5p
- hsa-miR-4711-5p
- hsa-miR-4715-3p
- hsa-miR-4741
- hsa-miR-4742-3p
- hsa-miR-4748
- hsa-miR-4778-3p
- hsa-miR-4789-3p
- hsa-miR-484
- hsa-miR-5001-5p
- hsa-miR-500b-3p
- hsa-miR-501-3p
- hsa-miR-5010-3p
- hsa-miR-5011-5p
- hsa-miR-502-3p
- hsa-miR-5087
- hsa-miR-5089-5p
- hsa-miR-5189-3p
- hsa-miR-548m
- hsa-miR-5587-3p
- hsa-miR-5691
- hsa-miR-574-5p
- hsa-miR-6127
- hsa-miR-6129
- hsa-miR-6130
- hsa-miR-6133
- hsa-miR-619-5p
- hsa-miR-649
- hsa-miR-6504-3p
- hsa-miR-6506-5p
- hsa-miR-6515-5p
- hsa-miR-653-3p
- hsa-miR-657
- hsa-miR-6740-3p
- hsa-miR-6765-3p
- hsa-miR-6769a-3p
- hsa-miR-6784-3p
- hsa-miR-6797-5p
- hsa-miR-6802-3p
- hsa-miR-6805-3p
- hsa-miR-6807-5p
- hsa-miR-6818-5p
- hsa-miR-6829-5p
- hsa-miR-6835-3p
- hsa-miR-6862-3p
- hsa-miR-6867-5p
- hsa-miR-6886-5p
- hsa-miR-6890-3p
- hsa-miR-7151-3p
- hsa-miR-762
- hsa-miR-767-5p
- hsa-miR-92a-3p
